Relations of Homo sapiens KCNV1 in curated interaction databases, through Pathway Commons

KCNV1 interacts with BAG1 (BioGRID) [PMID 33961781]; DHX9 (IntAct/BioGRID) [PMID 30021884]; HSPA8 (BioGRID) [PMID 33961781]; KCNB1 (BioGRID/HPRD) [PMID 8670833]; KCNB2 (BioGRID/HPRD) [PMID 8670833]; SDCBP (IntAct) [PMID 26787460].